Organism: Bos taurus
Source: Gene Ontology annotations
Aspect: cellular component
Evidence codes: IBA biological aspect of ancestor

Genes annotated directly (3):
- WDR36 (WD repeat domain 36): part of, IBA
- WDR3 (WD repeat domain 3): part of, IBA
- PWP2 (PWP2 small subunit processome component): part of, IBA

GO term: Pwp2p-containing subcomplex of 90S preribosome
A protein complex that forms a subcomplex of the 90S preribosome and can interact directly with the 5' External Transcribed Spacer (ETS) of the full length pre-rRNA transcript. In S. cerevisiae, it sediments at 25-30 S and is composed of Pwp2p, Dip2p, Utp21p, Utp13p, Utp18p, and Utp6p.
Identifier: GO:0034388
Synonyms: 25-30 S subcomplex of 90S preribosome; UTP-B complex
Parent terms: is a nuclear protein-containing complex; part of nucleolus; part of 90S preribosome
